# developmental and epileptic encephalopathy 97

Organism: Homo sapiens
Source: GenCC gene-disease validity submissions

Genes (1):
- CELF2 (CUGBP Elav-like family member 2): moderate (autosomal dominant, Ambry Genetics); strong (autosomal dominant, Labcorp Genetics (formerly Invitae)) PMID:33131106; strong (autosomal dominant, G2P) PMID:33131106

Identifier: MONDO:0030453
